dynein intermediate chain binding
Caenorhabditis elegans, Gene Ontology annotations

Binding to an intermediate chain of the dynein complex.

Identifier: GO:0045505
Parent terms: is a protein binding
Aspect: molecular function
Evidence codes: IBA biological aspect of ancestor; IEA electronic annotation; ISS sequence or structural similarity

Genes annotated directly (5):
- che-3 (Cytoplasmic dynein 2 heavy chain 1): enables, IEA; IBA
- dhc-1 (Dynein heavy chain, cytoplasmic): enables, IEA; IBA
- dhc-3 (Dynein Heavy Chain): enables, IEA; IBA
- dnc-1 (Dynactin subunit 1;Dynein associated protein domain-containing protein): enables, ISS PMID:9778526
- dyrb-1 (Dynein light chain roadblock): enables, IBA; IEA

Genes annotated directly: enables, IBA (9):
- dlc-1 (Dynein light chain 1, cytoplasmic)
- dlc-2 (putative dynein light chain 2, cytoplasmic)
- dlc-3 (Dynein light chain)
- dlc-4 (Dynein light chain)
- dlc-5 (Dynein light chain)
- dlc-6 (Dynein light chain)
- dylt-1 (DYnein Light chain (Tctex type))
- dylt-2 (Tctex1 domain-containing protein 2)
- dylt-3 (DYnein Light chain (Tctex type))
